Organism: Homo sapiens
Source: Human Phenotype Ontology gene annotations

Genes with this phenotype in their diseases (14):
- DCLRE1C (DNA cross-link repair 1C): Omenn syndrome (OMIM:603554, 2/2)
- TNFRSF1A (TNF receptor superfamily member 1A): TNF receptor 1-associated periodic fever syndrome (OMIM:142680, 41/158)
- NCF2 (neutrophil cytosolic factor 2): granulomatous disease, chronic, autosomal recessive, cytochrome b-positive, type 2 (OMIM:233710, 1/1)
- RAG1 (recombination activating 1): Omenn syndrome (OMIM:603554, 2/2)
- RASGRP1 (RAS guanyl releasing protein 1): immunodeficiency 64 (OMIM:618534, 2/2)
- ELANE (elastase, neutrophil expressed): Cyclic neutropenia (ORPHA:2686, frequent)
- ARPC1B (actin related protein 2/3 complex subunit 1B): platelet abnormalities with eosinophilia and immune-mediated inflammatory disease (OMIM:617718, 1/3)
- SLC29A3 (solute carrier family 29 member 3): H syndrome (OMIM:602782, 12/13)
- RAC2 (Rac family small GTPase 2): immunodeficiency 73c with defective neutrophil chemotaxis and hypogammaglobulinemia (OMIM:618987)
- RAG2 (recombination activating 2): Omenn syndrome (OMIM:603554, 2/2)
- TRAF3 (TNF receptor associated factor 3): immunodeficiency 132B (OMIM:621096, 1/1)
- DEF6 (DEF6 guanine nucleotide exchange factor): immunodeficiency 87 and autoimmunity (OMIM:619573, 1/4)
- PLCG1 (phospholipase C gamma 1): immune dysregulation, autoimmunity, and autoinflammation (OMIM:620514, 1/1)
- HMOX1 (heme oxygenase 1): heme oxygenase 1 deficiency (OMIM:614034, 1/1)

Phenotype: Cervical lymphadenopathy
Enlarged lymph nodes in the neck.
Identifier: HP:0025289
Synonyms: Swollen lymph nodes in the neck
Parent terms: is a Lymphadenopathy
